Organism: Homo sapiens
Source: miEAA, miRWalk Organs mature

microRNAs (1):
- hsa-miR-302a-3p

microRNA set: Neural Plate
